# maturity-onset diabetes of the young type 14

Organism: Mus musculus
Source: Alliance of Genome Resources disease annotations
Evidence codes: IEA electronic annotation

A maturity-onset diabetes of the young that has material basis in heterozygous mutation in the APPL1 gene on chromosome 3p14.

Associated genes (1):
- Appl1 (adaptor protein, phosphotyrosine interaction, PH domain and leucine zipper containing 1): implicated via orthology, IEA based on APPL1 (Hsa)

Identifier: DOID:0111111
Synonyms: maturity-onset diabetes of the young-14; MODY14
Parent terms: is a maturity-onset diabetes of the young
